# Paralysed

Organism: Homo sapiens
Source: DisGeNET, all sources
Class: Finding

Score 0.3 or more (9):
- BCHE (butyrylcholinesterase)
- TRPM7 (transient receptor potential cation channel subfamily M member 7)
- APP (amyloid beta precursor protein)
- ATP7A (ATPase copper transporting alpha)
- CHRND (cholinergic receptor nicotinic delta subunit)
- INS (insulin)
- MOG (myelin oligodendrocyte glycoprotein)
- SIRT1 (sirtuin 1)
- UNC45B (unc-45 myosin chaperone B)

Score 0.1 to 0.3 (56):
- PYGM (glycogen phosphorylase, muscle associated)
- SLC12A3 (solute carrier family 12 member 3)
- ALOX12B (arachidonate 12-lipoxygenase, 12R type)
- ANG (angiogenin)
- ANXA11 (annexin A11)
- CFAP410 (cilia and flagella associated protein 410)
- CCNF (cyclin F)
- CD59 (CD59 molecule (CD59 blood group))
- CLCNKB (chloride voltage-gated channel Kb)
- DAO (D-amino acid oxidase)
- DCTN1 (dynactin subunit 1)
- EPHA4 (EPH receptor A4)
- ERBB4 (erb-b2 receptor tyrosine kinase 4)
- FGFR1 (fibroblast growth factor receptor 1)
- FUS (FUS DNA/RNA binding protein)
- GLE1 (GLE1 RNA export mediator)
- GM2A (ganglioside GM2 activator)
- HFE (homeostatic iron regulator)
- HK1 (hexokinase 1)
- HNRNPA1 (heterogeneous nuclear ribonucleoprotein A1)
- HSPB1 (heat shock protein family B (small) member 1)
- KRAS (KRas proto-oncogene, GTPase)
- NEFH (neurofilament heavy chain)
- NEK1 (NIMA related kinase 1)
- PFN1 (profilin 1)
- POLG (DNA polymerase gamma, catalytic subunit)
- PON1 (paraoxonase 1)
- PON2 (paraoxonase 2)
- PON3 (paraoxonase 3)
- PPOX (protoporphyrinogen oxidase)
- PRPH (peripherin)
- ATXN2 (ataxin 2)
- SLC2A1 (solute carrier family 2 member 1)
- SOD1 (superoxide dismutase 1)
- VCP (valosin containing protein)
- TAF15 (TATA-box binding protein associated factor 15)
- CNTNAP1 (contactin associated protein 1)
- SQSTM1 (sequestosome 1)
- VAPB (VAMP associated protein B and C)
- MATR3 (matrin 3)
- FIG4 (FIG4 phosphoinositide 5-phosphatase)
- OPTN (optineurin)
- PPARGC1A (PPARG coactivator 1 alpha)
- PDCD10 (programmed cell death 10)
- UNC13A (unc-13 homolog A)
- TARDBP (TAR DNA binding protein)
- CHMP2B (charged multivesicular body protein 2B)
- HSPB8 (heat shock protein family B (small) member 8)
- TBK1 (TANK binding kinase 1)
- UBQLN2 (ubiquilin 2)
- TREM2 (triggering receptor expressed on myeloid cells 2)
- GLT8D1 (glycosyltransferase 8 domain containing 1)
- ALOXE3 (arachidonate epidermal lipoxygenase 3)
- SLC25A19 (solute carrier family 25 member 19)
- C9orf72 (C9orf72-SMCR8 complex subunit)
- CHCHD10 (coiled-coil-helix-coiled-coil-helix domain containing 10)

Score below 0.1, mostly text-mined (3):
- ROBO3 (roundabout guidance receptor 3)
- ALS2 (alsin Rho guanine nucleotide exchange factor ALS2)
- PMP22 (peripheral myelin protein 22)

UMLS: C0522224
